Organism: Rattus norvegicus
Source: PathWhiz, Enrichment Map gene sets
Note: members projected from human orthologs

Genes (7):
Gnaq, Gnb1, Hrh1, Itpr1, Nfkb1, Plcb1, Prkcb

Pathway: Ebastine H1-Antihistamine Action
Identifier: PW061153
